# hypoxanthine dehydrogenase activity

Organism: Gallus gallus
Source: Gene Ontology annotations
Aspect: molecular function
Evidence codes: IEA electronic annotation; TAS traceable author statement

Catalysis of the reaction: hypoxanthine + NAD+ + H2O = xanthine + NADH + H+.

Genes annotated directly (1):
- XDH (xanthine dehydrogenase): enables, TAS; IEA

Identifier: GO:0070674
Parent terms: is a oxidoreductase activity, acting on CH or CH2 groups, NAD or NADP as acceptor
